Organism: Danio rerio
Source: Alliance of Genome Resources disease annotations
Evidence codes: IEA electronic annotation

Associated genes (1):
- pex12 (peroxisomal biogenesis factor 12): implicated via orthology, IEA based on PEX12 (Hsa)

Disease: peroxisome biogenesis disorder 3A
A Zellweger syndrome that has material basis in homozygous or compound heterozygous mutation in the PEX12 gene on chromosome 17.
Identifier: DOID:0080478
Synonyms: PBD3A; peroxisome biogenesis disorder 3A (Zellweger)
Parent terms: is a peroxisomal biogenesis disorder; is a Zellweger syndrome
